microRNA set: chr3 127545228 127545807
Species: Mus musculus
Database: miEAA, miRBase Cluster precursor

microRNAs (5):
mmu-mir-302b, mmu-mir-302c, mmu-mir-367, mmu-mir-302d, mmu-mir-302a
